eosinophil chemotaxis
Sus scrofa, Gene Ontology annotations

The movement of an eosinophil in response to an external stimulus.

Identifier: GO:0048245
Parent terms: is a granulocyte chemotaxis; is a eosinophil migration
Aspect: biological process
Evidence codes: IBA biological aspect of ancestor; IEA electronic annotation; ISS sequence or structural similarity

Genes annotated directly (3):
- SCG2 (secretogranin II): involved in, IBA; IEA
- CCL3L1 (chemokine (C-C motif) ligand 3-like 1): involved in, ISS
- CCL11 (chemokine (C-C motif) ligand 11): involved in, IEA

Genes annotated directly: involved in, IBA (9):
CCL4, CCL2, CCL8, CCL25, CCL5, CCL19, CCL26, CCL22, CCL16
